Gene list: visual behavior (GO:0007632)
Species: Drosophila melanogaster
Database: FlyEnrichr library GO Biological Process GeneRIF Predicted zscore
Set type: genes predicted for the term from their co-expression with genes already linked to it

Genes (77):
sinu scrib Gli gl Egfr Dad stan Ptp10D EcR Tollo spen DAAM wnd rst pk ed fw tkv Psi Toll-7 kug Ptp4E hbs PDZ-GEF crb
Dys tay ato enok Pkn uif vari Fas3 ec bowl jvl Cad96Ca ttk dlp numb sano psq Nrx-IV Cirl Tnks pyd Cad99C rictor gukh DCP2
DIP2 18w rols Dfd skd ci par-1 N B-H2 jing Lrrk ds sas grh cno kis sdt shg ft Inx2 Wnt5 klar so B-H1 kkv
Dab PlexB
